Gene list: ABC-family proteins mediated transport
Species: Homo sapiens
Database: Harmonizome dataset Reactome Pathways
Link: http://www.reactome.org/PathwayBrowser/#/R-HSA-382556
Set type: pathway
Association: protein-pathway associations from curated pathways
Measurement: association by literature curation

Genes (36):
ABCA10, ABCA12, ABCA2, ABCA3, ABCA4, ABCA6, ABCA7, ABCA8, ABCA9, ABCB1, ABCB10, ABCB5, ABCB6, ABCB7, ABCB8, ABCC1, ABCC10, ABCC11, ABCC2, ABCC3, ABCC4, ABCC5, ABCC6, ABCC8, ABCC9,
ABCD1, ABCD2, ABCD3, ABCG1, ABCG4, ABCG5, ABCG8, APOA1, CFTR, PEX19, PEX3
